TMEM11 (Homo sapiens): relations recorded in curated interaction databases

TMEM11 interacts with ACTG1 (BioGRID) [PMID 35271311]; ADORA3 (IntAct/BioGRID) [PMID 26186194, 28514442]; AGTR1 (IntAct/BioGRID) [PMID 26186194, 28514442]; ANLN (BioGRID) [PMID 31586073]; ARL13B (IntAct/BioGRID) [PMID 32296183]; BCAM (IntAct/BioGRID) [PMID 28514442, 33961781]; BDKRB2 (IntAct/BioGRID) [PMID 28298427]; BIK (IntAct/BioGRID) [PMID 32296183]; BNIP3 (IntAct/BioGRID/HPRD) [PMID 16189514, 25416956, 27107012, 28514442, 32296183, 33961781]; BNIP3L (IntAct/BioGRID/HPRD) [PMID 16189514, 25416956, 27107012, 32296183]; CCDC70 (IntAct/BioGRID) [PMID 32296183]; CCNF (BioGRID) [PMID 36114006]; CCR4 (IntAct/BioGRID) [PMID 28298427]; CD226 (BioGRID) [PMID 33961781]; CD4 (IntAct/BioGRID) [PMID 28514442]; CD79A (IntAct/BioGRID) [PMID 32296183]; CD8B (BioGRID) [PMID 33961781]; CLDN7 (IntAct/BioGRID) [PMID 32296183]; CLN8 (BioGRID) [PMID 23142642]; CMKLR1 (BioGRID) [PMID 33961781]; COQ9 (BioGRID) [PMID 27499296]; COX4I1 (IntAct) [PMID 21274005]; CREB3L1 (IntAct/BioGRID) [PMID 21516116, 32296183]; CX3CL1 (BioGRID) [PMID 33961781]; CXCL16 (BioGRID) [PMID 33961781].
TMEM11 interacts with CYB561 (IntAct/BioGRID) [PMID 32296183]; CYB5D2 (IntAct/BioGRID) [PMID 32296183]; DDRGK1 (BioGRID) [PMID 32807901]; DIABLO (IntAct) [PMID 21274005]; DNM1L (IntAct) [PMID 21274005]; DRD2 (IntAct/BioGRID) [PMID 28298427]; DUSP12 (BioGRID) [PMID 27432908]; DUSP22 (BioGRID) [PMID 27432908]; DUSP6 (BioGRID) [PMID 27432908]; DUSP9 (BioGRID) [PMID 27432908]; E2F1 (BIND) [PMID 12808131]; EBP (IntAct/BioGRID) [PMID 32296183]; ELOVL4 (IntAct/BioGRID) [PMID 32296183]; FAM174A (IntAct/BioGRID) [PMID 32296183]; FAM209A (IntAct/BioGRID) [PMID 32296183]; FAM210B (IntAct/BioGRID) [PMID 32296183]; FATE1 (IntAct/BioGRID) [PMID 21516116, 32296183]; FFAR2 (IntAct/BioGRID) [PMID 32296183]; GJB4 (IntAct/BioGRID) [PMID 32296183]; GORAB (IntAct/BioGRID) [PMID 32296183]; GPR182 (BioGRID) [PMID 33961781]; HSPD1 (IntAct) [PMID 21274005]; IMPDH1 (IntAct/BioGRID) [PMID 28514442]; IPPK (IntAct/BioGRID) [PMID 28514442, 33961781]; KASH5 (IntAct/BioGRID) [PMID 27107012, 32296183].
TMEM11 interacts with LEPROTL1 (IntAct/BioGRID) [PMID 32296183]; LMNA (BioGRID) [PMID 24623722]; LPAR1 (IntAct/BioGRID) [PMID 28514442, 33961781]; LRRC32 (IntAct/BioGRID) [PMID 28514442]; LRRK2 (IntAct) [PMID 31046837]; MAS1 (IntAct/BioGRID) [PMID 28514442, 33961781]; MEP1B (IntAct) [PMID 27180358]; MOV10 (BioGRID) [PMID 22658674]; MRM1 (IntAct/BioGRID) [PMID 32296183]; MSMO1 (IntAct/BioGRID) [PMID 32296183]; MTIF3 (IntAct/BioGRID) [PMID 32296183]; MUC1 (IntAct/BioGRID) [PMID 32296183]; NDUFS3 (IntAct/BioGRID) [PMID 32296183]; NTRK3 (IntAct/BioGRID) [PMID 28514442]; OTX2 (IntAct/BioGRID) [PMID 32296183]; P2RY8 (IntAct/BioGRID) [PMID 26186194, 28514442, 33961781]; PDE3A (BioGRID) [PMID 33961781]; PDZK1IP1 (IntAct/BioGRID) [PMID 32296183]; PEX12 (IntAct/BioGRID) [PMID 32296183]; PHLDA3 (IntAct) [PMID 17353931]; PLD6 (BioGRID) [PMID 35007762]; PRC1 (BioGRID) [PMID 31586073]; RETREG3 (IntAct/BioGRID) [PMID 32296183]; RIC3 (IntAct/BioGRID) [PMID 32296183]; RNASEH1 (IntAct/BioGRID) [PMID 32296183].
TMEM11 interacts with SCMH1 (IntAct/HPRD) [PMID 16169070]; SDC2 (IntAct/BioGRID) [PMID 28514442, 33961781]; SGCB (IntAct/BioGRID) [PMID 32296183]; SLC10A6 (IntAct/BioGRID) [PMID 32296183]; SLC22A4 (BioGRID) [PMID 33961781]; SLC25A46 (BioGRID) [PMID 28057766]; SLC2A12 (IntAct/BioGRID) [PMID 28514442]; SLC30A8 (IntAct/BioGRID) [PMID 32296183]; SLC39A12 (IntAct/BioGRID) [PMID 28514442]; SLC5A8 (IntAct/BioGRID) [PMID 28514442]; SLC7A1 (IntAct/BioGRID) [PMID 28514442, 33961781]; ST8SIA3 (IntAct/BioGRID) [PMID 28514442]; SUSD3 (IntAct/BioGRID) [PMID 32296183]; SUV39H1 (IntAct/BioGRID) [PMID 23455924]; TACR3 (BioGRID) [PMID 33961781]; TAF1 (BIND) [PMID 12808131]; TAS1R3 (BioGRID) [PMID 33961781]; TEX29 (IntAct/BioGRID) [PMID 32296183]; TMEM106C (IntAct/BioGRID) [PMID 32296183]; TMEM14B (IntAct/BioGRID) [PMID 32296183]; TMEM205 (IntAct/BioGRID) [PMID 32296183]; TMEM237 (IntAct/BioGRID) [PMID 32296183]; TMEM88 (IntAct/BioGRID) [PMID 32296183]; TMIE (BioGRID) [PMID 32296183]; TMIGD3 (IntAct/BioGRID) [PMID 26186194, 28514442].
TMEM11 interacts with TMPRSS11A (IntAct/BioGRID) [PMID 26186194, 28514442]; TMPRSS2 (IntAct/BioGRID) [PMID 32296183]; TNFSF14 (IntAct/BioGRID) [PMID 32296183, 33961781]; TSPAN10 (BioGRID) [PMID 33961781]; UFL1 (BioGRID) [PMID 32807901]; YIPF6 (IntAct/BioGRID) [PMID 32296183]; YWHAE (BioGRID) [PMID 35271311]; YWHAZ (BioGRID) [PMID 35271311].